Organism: Homo sapiens
Source: DoRothEA, low-confidence levels D and E
Confidence scale: A (highest, curated) to E (lowest, predicted from motifs or co-expression)

Confidence E, positive mode of regulation (176):
LRP6, SPATA6, ESRRA, GSG1, ATP9B, KIAA1328, MATR3, ZC3H11D, DDI1, DDX28, TAS2R20, GTPBP1, EBLN2, PLEKHM3, ANKAR, FADD, JSRP1, ZNF460, KTI12, MGAT4C, FAM32A, CEP112, STARD7, ATF3, GEM,
ASTN2, ATXN7, RLF, CCSER1, JUN, TEX56P, SPATA6L, RBM14-RBM4, PELO, MRPL58, SLC25A3, RNF148, SETD5, PCDHGA2, RGPD5, MIPOL1, CCDC102B, POP4, FASTKD5, MIEF1, USP31, YTHDC1, HYDIN, DGKB, ANGPTL3,
RBM12B, TSPYL6, TRMT10C, ZNF483, GBP1, MED18, H2BC21, SHISA9, AFF4, OMG, ALMS1, RPUSD2, ATP1A4, CNOT11, OPHN1, CEP57L1, MRPS18C, MEMO1, CFAP92, CHIC1, MRPL15, ATXN2, AEBP2, HPS6, ARID1B,
COX5A, SLC2A3, C11orf65, ZNF548, ARHGAP28, PHC3, SETBP1, SLC71A3P, CDK17, CEP85L, ANKRD36, TTBK2, HSPA1B, AIMP2, SLC10A6, MT-CO1, ZBTB10, MTCH2, POGZ, CLP1, UBC, EMSY, UBE2V1, AFG2A, POLR2F,
ANKRD36C, SPATA31G1, B3GALNT2, SH3RF1, KIF27, TNRC6B, HSPA1A, MT-ND6, ZNF484, TMEM135, ARID2, AAR2, ZNF462, DIS3L2, TRAF6, NR4A1, TMEM212, MIDEAS, LRP2BP, PCDHGA4, NBEAL1, BAZ2B, CPLANE1, MRPS17, H2AC8,
DOLK, H2BC26, FBXL13, FAM227B, DDIT3, RAPH1, ZBTB42, TVP23C, H2BC5, GATAD2B, CNOT6L, INSYN2A, CHD6, SPDYA, DDX47, TET1, MBD5, MORC4, PHF1, C6orf47, PALM2AKAP2, REL, H2BC18, BBS9, MRPS16,
INVS, RNF122, CECR2, TTC14, SLC35C1, RNF113B, CFAP54, TTC28, PIBF1, ZMYM5, ANKS1B, ESR1, ZNF609, KMT2E, CEP295NL, CNIH4, S1PR3, WDPCP, PKD2L2, NACC1, MAD2L1BP, AOPEP, PLCB1, ASB3, RBM15B,
ZNF841

Transcription factor: ZBTB20 (zinc finger and BTB domain containing 20)
